Organism: Homo sapiens
Source: Harmonizome dataset GO Biological Process Annotations 2015
Set type: biological process

Genes (10):
VPS4A CHMP6 CHMP1B CHMP2B CHMP4A VPS4B CHMP4B MITD1 PDCD6IP CHMP2A

Gene set: viral budding via host escrt complex
Viral budding which uses a host ESCRT protein complex, or complexes, to mediate the budding process. (Gene Ontology, GO_0039702)
Link: http://amigo.geneontology.org/amigo/term/GO:0039702
